GW801372X
Homo sapiens, Probes & Drugs

Targets (40):
- AAK1 (AP2 associated kinase 1): inhibitor; biochemical pActivity 6.73
- ACVR1 (activin A receptor type 1): inhibitor; biochemical pActivity 6.13
- ATM (ATM serine/threonine kinase): inhibitor; biochemical pActivity 6.56
- BMP2K (BMP2 inducible kinase): inhibitor; biochemical pActivity 5.74
- CAMK1G (calcium/calmodulin dependent protein kinase IG): inhibitor; biochemical pActivity 7.3
- CAMKK2 (calcium/calmodulin dependent protein kinase kinase 2): inhibitor; biochemical pActivity 5.76
- CDC42BPA (CDC42 binding protein kinase alpha): inhibitor; biochemical pActivity 6.1
- CDK16 (cyclin dependent kinase 16): inhibitor; biochemical pActivity 5.63
- CDK17 (cyclin dependent kinase 17): inhibitor; biochemical pActivity 5.72
- CDK2 (cyclin dependent kinase 2): biochemical pActivity 7.9
- CDK4 (cyclin dependent kinase 4): biochemical pActivity 7.85
- CDK9 (cyclin dependent kinase 9): inhibitor; biochemical pActivity 6.85
- CDKL5 (cyclin dependent kinase like 5): inhibitor; biochemical pActivity 6.85
- CLK1 (CDC like kinase 1): inhibitor; biochemical pActivity 7.74
- CLK4 (CDC like kinase 4): inhibitor; biochemical pActivity 7.57
- CSNK1D (casein kinase 1 delta): inhibitor; biochemical pActivity 5.77
- DYRK1A (dual specificity tyrosine phosphorylation regulated kinase 1A): inhibitor; biochemical pActivity 6.77
- FLT3 (fms related receptor tyrosine kinase 3): inhibitor; biochemical pActivity 7.65
- FLT4 (fms related receptor tyrosine kinase 4): inhibitor; biochemical pActivity 5.78
- GSK3A (glycogen synthase kinase 3 alpha): inhibitor; biochemical pActivity 6.03
- GSK3B (glycogen synthase kinase 3 beta): inhibitor; biochemical pActivity 6.56
- IRAK3 (interleukin 1 receptor associated kinase 3): inhibitor; biochemical pActivity 6.26
- MAP3K11 (mitogen-activated protein kinase kinase kinase 11): inhibitor; biochemical pActivity 5.78
- MAPK10 (mitogen-activated protein kinase 10): inhibitor; biochemical pActivity 6.27
- MAPK8 (mitogen-activated protein kinase 8): inhibitor; biochemical pActivity 6.13
- MAPK9 (mitogen-activated protein kinase 9): inhibitor; biochemical pActivity 5.8
- MCM5 (minichromosome maintenance complex component 5): inhibitor; biochemical pActivity 5.86
- NEK9 (NIMA related kinase 9): inhibitor; biochemical pActivity 6.85
- NUAK1 (NUAK family kinase 1): inhibitor; biochemical pActivity 7.02
- PAK4 (p21 (RAC1) activated kinase 4): inhibitor; biochemical pActivity 5.95
- PDGFRB (platelet derived growth factor receptor beta): inhibitor; biochemical pActivity 5.45
- PIK3C2A (phosphatidylinositol-4-phosphate 3-kinase catalytic subunit type 2 alpha): inhibitor; biochemical pActivity 5.65
- PIK3CD (phosphatidylinositol-4,5-bisphosphate 3-kinase catalytic subunit delta): inhibitor; biochemical pActivity 6.87
- PIP4K2C (phosphatidylinositol-5-phosphate 4-kinase type 2 gamma): inhibitor; biochemical pActivity 6.19
- PTK2 (protein tyrosine kinase 2): inhibitor; biochemical pActivity 6.22
- RIOK2 (RIO kinase 2): inhibitor; biochemical pActivity 5.75
- SNRNP200 (small nuclear ribonucleoprotein U5 subunit 200): inhibitor; biochemical pActivity 5.81
- STK16 (serine/threonine kinase 16): inhibitor; biochemical pActivity 5.82
- STK26 (serine/threonine kinase 26): inhibitor; biochemical pActivity 5.63
- TGFBR2 (transforming growth factor beta receptor 2): inhibitor
